Relations of Homo sapiens ABTB3 in MSigDB transcription factor motif sets, through Pathway Commons

ABTB3 has its expression controlled by BACH2; CREB1; JUN; MYOD1; MYOG; REPIN1; TCF3; TFAP4; UBP1; ZEB1.